body fluid secretion
Mus musculus, Gene Ontology annotations

The controlled release of a fluid by a cell or tissue in an animal.

Identifier: GO:0007589
Parent terms: is a secretion; is a regulation of body fluid levels
Child terms with annotated genes: lactation (44); pancreatic juice secretion (4); cerebrospinal fluid secretion (5); saliva secretion (8); milk ejection reflex (2); tear secretion (3); mucus secretion (9)
Aspect: biological process
Evidence codes: IMP mutant phenotype; ISO sequence orthology

Genes annotated directly (4):
- Anxa2 (annexin A2): involved in, ISO
- Edn1 (endothelin 1): acts upstream of or within, IMP (occurs in collecting duct) PMID:15314687
- Guca2b (guanylate cyclase activator 2b): acts upstream of or within, IMP PMID:14561709
- Rab14 (RAB14, member RAS oncogene family): involved in, ISO

Further genes annotated to more specific terms (71):
- Afap1 (actin filament associated protein 1)
- Agr2 (anterior gradient 2)
- Ano1 (anoctamin 1, calcium activated chloride channel)
- Aprt (adenine phosphoribosyl transferase)
- Aqp1 (aquaporin 1)
- Aqp4 (aquaporin 4)
- Aqp5 (aquaporin 5)
- Atp2b2 (ATPase, Ca++ transporting, plasma membrane 2)
- Atp7b (ATPase, copper transporting, beta polypeptide)
- Cad (carbamoyl-phosphate synthetase 2, aspartate transcarbamylase, and dihydroorotase)
- Cav1 (caveolin 1, caveolae protein)
- Ccnd1 (cyclin D1)
- Cdo1 (cysteine dioxygenase 1, cytosolic)
- Cel (carboxyl ester lipase)
- Celsr2 (cadherin, EGF LAG seven-pass G-type receptor 2)
- Chrm1 (cholinergic receptor, muscarinic 1, CNS)
- Chrm3 (cholinergic receptor, muscarinic 3, cardiac)
- Chuk (conserved helix-loop-helix ubiquitous kinase)
- Cmtm6 (CKLF-like MARVEL transmembrane domain containing 6)
- Copa (coatomer protein complex subunit alpha)
- Creb1 (cAMP responsive element binding protein 1)
- Csn1s1 (casein alpha s1)
- Csn2 (casein beta)
- Csn3 (casein kappa)
- Eif2ak3 (eukaryotic translation initiation factor 2 alpha kinase 3)
- Enpp1 (ectonucleotide pyrophosphatase/phosphodiesterase 1)
- Erbb4 (erb-b2 receptor tyrosine kinase 4)
- Fgf10 (fibroblast growth factor 10)
- Fosl2 (fos-like antigen 2)
- Foxb1 (forkhead box B1)
- Ghrhr (growth hormone releasing hormone receptor)
- Gja1 (gap junction protein, alpha 1)
- Gpat4 (glycerol-3-phosphate acyltransferase 4)
- Hif1a (hypoxia inducible factor 1, alpha subunit)
- Hk2 (hexokinase 2)
- Htr4 (5 hydroxytryptamine (serotonin) receptor 4)
- Kalrn (kalirin, RhoGEF kinase)
- Kcnma1 (potassium large conductance calcium-activated channel, subfamily M, alpha member 1)
- Kcnn4 (potassium intermediate/small conductance calcium-activated channel, subfamily N, member 4)
- Med1 (mediator complex subunit 1)
- mt-Co2 (cytochrome c oxidase II, mitochondrial)
- Muc2 (mucin 2)
- Ncoa1 (nuclear receptor coactivator 1)
- Neurl1a (neuralized E3 ubiquitin protein ligase 1A)
- Nkx2-3 (NK2 homeobox 3)
- Nme1 (NME/NM23 nucleoside diphosphate kinase 1)
- Oxtr (oxytocin receptor)
- Ppara (peroxisome proliferator activated receptor alpha)
- Prickle1 (prickle planar cell polarity protein 1)
- Prlr (prolactin receptor)
- Rplp0 (ribosomal protein lateral stalk subunit P0)
- Scnn1b (sodium channel, nonvoltage-gated 1 beta)
- Slc22a4 (solute carrier family 22 (organic cation transporter), member 4)
- Slc29a1 (solute carrier family 29 (nucleoside transporters), member 1)
- Slc4a5 (solute carrier family 4, sodium bicarbonate cotransporter, member 5)
- Slc4a9 (solute carrier family 4, sodium bicarbonate cotransporter, member 9)
- Slc6a3 (solute carrier family 6 (neurotransmitter transporter, dopamine), member 3)
- Socs2 (suppressor of cytokine signaling 2)
- Src (src proto-oncogene, non-receptor tyrosine kinase)
- Stat5a (signal transducer and activator of transcription 5A)
- Stat5b (signal transducer and activator of transcription 5B)
- Traf3ip2 (TRAF3 interacting protein 2)
- Trp73 (transformation related protein 73)
- Trpc1 (transient receptor potential cation channel, subfamily C, member 1)
- Uprt (uracil phosphoribosyltransferase)
- Usf2 (upstream transcription factor 2)
- Vamp8 (vesicle-associated membrane protein 8)
- Vdr (vitamin D (1,25-dihydroxyvitamin D3) receptor)
- Vegfa (vascular endothelial growth factor A)
- Xdh (xanthine dehydrogenase)
- Zbtb7b (zinc finger and BTB domain containing 7B)
